Organism: Xenopus tropicalis
Source: Alliance of Genome Resources disease annotations
Evidence codes: IEA electronic annotation

Associated genes (2):
- lrrk1 (leucine-rich repeat kinase 1): implicated via orthology, IEA based on Lrrk (Dme)
- lrrk2 (leucine-rich repeat kinase 2): implicated via orthology, IEA based on LRRK2 (Hsa), Lrrk2 (Mmu)

Disease: Parkinson's disease 8
A late onset Parkinson's disease that has material basis in heterozygous mutation in the LRRK2 gene, which encodes leucine rich repeat kinase 2 (dardarin), on chromosome 12q12.
Identifier: DOID:0060371
Synonyms: autosomal dominant Parkinson's disease 8; autosomal dominant Parkinson disease 8; LRRK2-RELATED CONDITION; PARK8; Parkinson disease 8
Parent terms: is a autosomal dominant disease; is a late onset Parkinson's disease
